Dengue virus 2 China/D2-04: curated Gene Ontology annotations
Source: UniProt-GOA
Evidence codes: ISS sequence or structural similarity

extracellular region (cellular component, GO:0005576)
- P30026 (Genome polyprotein): located in, ISS

host cell cytoplasm (cellular component, GO:0030430)
- P30026: located in, ISS

host cell endoplasmic reticulum membrane (cellular component, GO:0044167)
- P30026: located in, ISS

host cell nucleus (cellular component, GO:0042025)
- P30026: located in, ISS

virion membrane (cellular component, GO:0055036)
- P30026: located in, ISS
